Disease: Vaginal Neoplasms
Species: Homo sapiens
Database: Rat Genome Database disease ontology annotations
Description: Tumors or cancer of the VAGINA.
Identifier: DOID:9006698
Synonyms: neoplasm of vagina; Vaginal Neoplasm; vaginal tumor; Vagina Neoplasm; vagina neoplasms
Parent terms: is a vaginal disease; is a Female Genital Neoplasms
Evidence codes: EXP inferred from experiment

Genes annotated directly (2):
- IFNA1 (interferon alpha 1): EXP from CTD PMID:15577323
- IL2 (interleukin 2): EXP from CTD PMID:15577323
